Organism: Dictyostelium discoideum
Source: Gene Ontology annotations
Aspect: cellular component
Evidence codes: IBA biological aspect of ancestor; IEA electronic annotation

Genes annotated directly (2):
- trappc10-1 (trafficking protein particle complex subunit 10): part of, IEA; IBA
- trappc10-2 (trafficking protein particle complex subunit 10): part of, IEA; IBA

Genes annotated directly: part of, IBA (6):
DDB_G0273467, DDB_G0273579, DDB_G0274803, DDB_G0278643, trappc2, trappc2l

GO term: TRAPPII protein complex
A complex that mediates intra-Golgi traffic, Golgi exit, endosome-to-Golgi traffic, and the trafficking of autophagy proteins from Golgi to the phagophore assembly site. Binds to a component of the COPI coat. In yeast it includes the following subunits: Bet3 (as homodimer), Bet5, Tca17, Trs20, Trs23, Trs31, Trs33, Trs65, Trs120, Trs130. The whole complex is thought to dimerize with itself.
Identifier: GO:1990071
Parent terms: is a TRAPP complex; part of endosome; part of Golgi apparatus
